Organism: Homo sapiens
Source: miEAA, miRBase Seed family mature

microRNAs (1):
- hsa-miR-5591-3p

microRNA set: UACCCAU
